Organism: Canis lupus familiaris
Source: miRDB v6.0
Method: targets predicted by MirTarget, scored from 50 to 100; a score above 80 is most likely real

Predicted targets, score 80 to 90 (74):
ANKRD12 AQP2 ARL8B ATG4A ATP2B2 ATP6V0D2 ATXN1 BAALC CALU CDON CHSY3 CLEC1A CSMD3 CSN1S1 DAZAP2 DDIT4 DOCK5 ELP4 FOXN3 GKAP1 GZMK HCN1 HERPUD2 HHIP IGSF11
ING2 KBTBD2 KCTD13 KDM3B KIAA0040 KIF4A LOC102157134 MAPK4 MAPKAP1 MTFR1L NCEH1 NTRK2 NXT2 OGT PCP4 PDE4A PTAR1 RAB11FIP5 RAB5IF RAF1 RBFOX1 RGS5 RNF144A RNF20 RNPC3
RRAS2 SEPTIN10 SH3GLB1 SHROOM1 SIX4 SLC25A2 SLC38A9 SNCA SNX11 SNX27 SP1 SPTY2D1 STRN3 SUDS3 SWT1 TCF12 TEX21 TIPRL TM2D1 UBLCP1 WIPF2 ZFYVE26 ZNF287 ZSCAN29

Predicted targets, score 90 to 100 (29):
ARID4A, BCORL1, CHAMP1, CKAP4, CNN3, CNPPD1, CNTNAP1, CRLS1, F2RL2, FNDC4, GPD1L, IPO7, IRS1, KSR1, LOC106558237, MIS12, PAN2, POLE4, RGS7BP, RNF141, SAAL1, SEC61G, SEMA4C, SPATA2, TESMIN,
TEX52, TMED9, UBXN2B, ZBTB22

Transcript models since retired from RefSeq, score 80 or more (187):
XM_003640194, XM_547506, XM_014107558, XM_014120273, XM_543203, XM_014110063, XM_014111956, XM_005633287, XM_014109430, XM_014117059, XM_014120269, XM_005640681, XM_005623145, XM_014119145, XM_014116597, XM_014114422, XM_005638449, XM_014118677, XM_005621965, XM_014107557, XM_014114778, XM_540397, XM_005626866, XM_014113306, XM_005639186,
XM_014120276, XM_005632163, XM_005615530, XM_014117154, XM_005622437, XM_014118582, XM_014120270, XM_014118519, XM_005632159, XM_014106856, XM_005632162, XM_014111544, XM_003432745, XM_014116596, XM_014119011, XM_014110269, XM_005628414, XM_014117153, XM_005624535, XM_014119702, XM_005631383, XM_005625971, XM_014112830, XM_547436, XM_003433916,
XM_005620084, XM_014111783, XM_014115625, XM_005624343, XM_005621830, XM_014111053, XM_005619887, XM_851860, XM_005625491, XM_014112833, XM_005623081, XM_014113491, XM_014117397, XM_546712, XM_014111052, XM_014118586, XM_014120339, XM_005637307, XM_005639516, XM_014121596, XM_005634333, XM_538426, XM_014114776, XM_005639519, XM_014114774,
XM_005636771, XM_005631386, XM_014116119, XM_005638791, XM_005634334, XM_014118584, XM_005620083, XM_014106490, XM_850232, XM_005624841, XM_005635271, XM_014118585, XM_539508, XM_546269, XM_014120341, XM_005616406, XM_005638336, XM_005624344, XM_014117553, XM_005639187, XM_014110564, XM_005634332, XM_014106270, XM_005625905, XM_005631991,
XM_014121354, XM_014118556, XM_014110563, XM_005631384, XM_014111955, XM_005630098, XM_014118588, XM_014120340, XM_014117696, XM_005626996, XM_014120271, XM_540363, XM_014114455, XM_014109432, XM_003638950, XM_014118587, XM_845919, XM_005625356, XM_014120553, XM_005623475, XM_005638337, XM_014120825, XM_005641794, XM_014117395, XM_014117718,
XM_005623733, XM_014115612, XM_005636119, XM_005630175, XM_014113307, XM_005641793, XM_537623, XM_849480, XM_005633288, XM_014107546, XM_005622630, XM_858096, XM_014106503, XM_005637308, XM_014109026, XM_005638450, XM_014107517, XM_014120824, XM_547247, XM_014118676, XM_014117396, XM_005616245, XM_005621835, XM_005624443, XM_855849,
XM_014121521, XM_014108402, XM_014111957, XM_014110270, XM_014122424, XM_005623718, XM_005621834, XM_014111051, XM_014120890, XM_014108421, XM_549134, XM_014112068, XM_014111954, XM_014114775, XM_014114777, XM_852797, XM_014106504, XM_005628711, XM_014120274, XM_851068, XM_005640678, XM_005625490, XM_854453, XM_005638451, XM_537352,
XM_843629, XM_014110567, XM_005619241, XM_014120272, XM_014106499, XM_014118583, XM_005623737, XM_014110566, XM_014116622, XM_014111050, XM_005636120, XM_005630097

microRNA: cfa-miR-7
